Organism: Homo sapiens
Source: miEAA, NPInter mature

microRNAs (43):
- hsa-miR-548p
- hsa-miR-485-3p
- hsa-miR-6884-5p
- hsa-miR-3145-3p
- hsa-miR-9-3p
- hsa-miR-302c-3p
- hsa-miR-130a-3p
- hsa-miR-23a-3p
- hsa-miR-423-5p
- hsa-miR-3184-3p
- hsa-miR-224-5p
- hsa-miR-516b-3p
- hsa-miR-365a-3p
- hsa-miR-330-3p
- hsa-miR-920
- hsa-miR-4270
- hsa-miR-665
- hsa-miR-548l
- hsa-miR-877-3p
- hsa-miR-4300
- hsa-miR-195-3p
- hsa-miR-516a-3p
- hsa-miR-16-2-3p
- hsa-miR-379-3p
- hsa-miR-27b-3p
- hsa-miR-1251-5p
- hsa-miR-3163
- hsa-miR-3529-5p
- hsa-miR-1321
- hsa-miR-1236-3p
- hsa-miR-182-3p
- hsa-miR-548n
- hsa-miR-556-3p
- hsa-miR-23b-3p
- hsa-miR-2278
- hsa-miR-561-3p
- hsa-miR-32-3p
- hsa-miR-23c
- hsa-miR-505-3p
- hsa-miR-183-3p
- hsa-miR-3143
- hsa-miR-146a-3p
- hsa-miR-3183

microRNA set: NDUFAF4
